Organism: Homo sapiens
Source: Harmonizome dataset GeneSigDB Published Gene Signatures
Set type: PubMedID
Association: gene-PubMedID associations by PubMedID of publication reporting gene signature
Measurement: association by data aggregation

Genes (53):
AKR1C2, AMIGO2, AQP3, CA12, CLCA2, CSTA, CXCL14, DSC3, DSG1, DST, FABP5P11, FEZ1, FLRT3, GJA1, GJB5, GPX2, HTRA1, IL1A, IL1B, ITGA6, IVL, JAG1, KRT16, KRT6A, KRT75,
LGALS7B, MFAP5, MMP10, NDRG1, P3H2, PDPN, PI3, PKP1, POSTN, PTGES, PTHLH, PTPRZ1, RHCG, S100A2, S100A7, S100A8, S100A9, S100P, SDC1, SERPINB5, SERPINE2, SFN, SLC39A6, SLPI, SPRR1A,
SPRR1B, TP63, TRIM29

Gene list: 17409405-Table1a
Study: PMID:17409405
Link: http://genesigdb.org/genesigdb/signaturedetail.jsp?signatureId=17409405-Table1a
